microRNA set: positive regulation of glucocorticoid receptor signaling pathway (GO:2000324)
Species: Homo sapiens
Database: miEAA, GO Annotations indirect mature

microRNAs (1):
- hsa-miR-335-5p
